# positive regulation of miRNA transcription

Organism: Danio rerio
Source: Gene Ontology annotations
Aspect: biological process
Evidence codes: IBA biological aspect of ancestor; IEA electronic annotation

Any process that activates or increases the frequency, rate or extent of microRNA (miRNA) gene transcription.

Genes annotated directly (2):
- gata2a (GATA binding protein 2a): involved in, IBA
- srfa (serum response factor a): involved in, IEA

Identifier: GO:1902895
Synonyms: positive regulation of microRNA gene transcription; positive regulation of pri-miRNA gene transcription; positive regulation of pri-miRNA transcription by RNA polymerase II; positive regulation of pri-miRNA transcription from RNA polymerase II promoter; positive regulation of primary miRNA gene transcription; up regulation of pri-miRNA transcription from RNA polymerase II promoter
Parent terms: is a positive regulation of DNA-templated transcription; is a regulation of miRNA transcription; is a positive regulation of miRNA metabolic process
Regulates: positively regulates miRNA transcription
